FOXM1 (Homo sapiens): relations recorded in MSigDB transcription factor motif sets

FOXM1 controls expression of ABHD4; ABTB2; ACIN1; ACMSD; ALDH1A2; AMD1; ANP32E; ARHGAP9; ARHGDIB; ARHGEF11; ASIC1; ASTN1; ATOH7; ATP1B1; ATP5MC2; ATP5PD; B3GLCT; BCL6; BFSP2; BNC2; BRINP3; C12orf50; C14orf119; C1orf87; CASQ2.
FOXM1 controls expression of CCDC91; CCP110; CDC25C; CDH10; CDKL5; CDKN1B; CDKN2C; CELF4; CEP120; CEP41; CHCHD7; CHN2; CHODL; CIITA; CLDN2; CNIH2; CNTN2; COL3A1; COLCA1; COQ8B; CREB5; CRIM1; CRYGS; CSRNP2; CTCF.
FOXM1 controls expression of CTNNA3; DCAF6; DCHS2; DDIT3; DIO2; DLX1; DLX5; DMD; DMRTC2; DNASE2B; DPYSL3; EBF1; EBF2; EFNA1; EHD4; ELAVL4; EMP3; EPHA1; FABP7; FAU; FGFBP3; FOXA3; FOXG1; FOXP2; FSTL1.
FOXM1 controls expression of FSTL3; FXYD3; G2E3; GAB2; GEN1; GFRA3; GJD2; GPR153; GPR65; GRM3; GSK3A; HDAC9; HMCN1; HNF4G; HNRNPA0; HOXA3; HOXA7; HOXB6; HOXC4; HOXC5; HSD11B1; IP6K2; IRF2; ISL1; ITPKC.
FOXM1 controls expression of JAKMIP2; JARID2; KCNA2; KCNJ3; KHDRBS1; KICS2; KLF14; KLHL2; KTN1; LBX1; LCOR; LENG9; LHX1; LINC03124; LMO3; LMO4; LMOD3; LMTK2; LRP1; LRP2; LRP5; LRRC19; LRRC41; LSAMP; LUC7L3.
FOXM1 controls expression of LYPD4; MAB21L1; MACROD1; MADD; MAF; MAP2K6; MARS1; MBD6; MDGA1; MEF2C; MEIS2; MEOX2; MITF; MN1; MRFAP1; MRPL49; MTSS1; MTUS1; MYF5; NCAM1; NCAM2; NCDN; NEUROD1; NEUROG1; NFATC4.
FOXM1 controls expression of NHLH2; NHLRC1; NLN; NPHP3; NPPC; NPTX2; NR2F1; NRG2; NUDT13; OGG1; OLFML1; OPHN1; ORMDL2; P2RX7; P2RY10; PABPC1; PATL1; PAX6; PCDH17; PCDH9; PCSK1N; PDZK1; PI15; PIAS3; PITX1.
FOXM1 controls expression of PITX2; PLAG1; POU3F4; PPARGC1A; PRDX5; PRKAG1; PRMT6; PRRC2C; PSMD11; PTH2R; PTK7; PUM1; RALY; RARB; RASGRF1; RGS12; RHOA; RNF19B; RTKN; RTN4; RUNX1T1; SALL3; SARNP; SDF2; SEMA3A.
FOXM1 controls expression of SGTB; SLC10A7; SLC24A4; SLC4A10; SLC4A2; SLITRK1; SNAP25; SOX5; SP1; SRCAP; SREK1; SSH2; STAT3; STMN1; STRIP1; SUPT6H; SYMPK; SYNCRIP; TAFA1; TBX20; TCF12; TCTA; TGFB3; TGM7; TLE4.
FOXM1 controls expression of TMEM184A; TMEM192; TMEM255A; TMEM86A; TNKS1BP1; TRIML2; TRMT112; UQCRH; VGF; VN1R3; VSNL1; YBX2; ZBTB20; ZBTB41; ZC3H11A; ZNF547.